# riboflavin kinase activity

Organism: Mus musculus
Source: Gene Ontology annotations
Aspect: molecular function
Evidence codes: IBA biological aspect of ancestor; IEA electronic annotation; ISA sequence alignment; ISO sequence orthology; ISS sequence or structural similarity

Catalysis of the reaction: ATP + riboflavin = ADP + FMN + 2 H+.

Genes annotated directly (1):
- Rfk (riboflavin kinase): enables, IEA; ISS; IBA; ISO; 2 more

Identifier: GO:0008531
Parent terms: is a kinase activity; is a phosphotransferase activity, alcohol group as acceptor
